Tacrolimus
Homo sapiens, Enrichr library MAGMA Drugs and Diseases

Set type: genes mapped to variants associated with a trait
Resource: https://github.com/nybell/drugsets/tree/main/DATA/GENESETS

Genes (34):
- UGT1A8 (UDP glucuronosyltransferase family 1 member A8)
- UGT1A4 (UDP glucuronosyltransferase family 1 member A4)
- TCF7L2 (transcription factor 7 like 2)
- PPARA (peroxisome proliferator activated receptor alpha)
- IL10 (interleukin 10)
- KCNQ1 (potassium voltage-gated channel subfamily Q member 1)
- NOD2 (nucleotide binding oligomerization domain containing 2)
- SPP1 (secreted phosphoprotein 1)
- NR1I2 (nuclear receptor subfamily 1 group I member 2)
- POR (cytochrome p450 oxidoreductase)
- SUMO4 (small ubiquitin like modifier 4)
- FKBP1A (FKBP prolyl isomerase 1A)
- HSD11B1 (hydroxysteroid 11-beta dehydrogenase 1)
- FMO3 (flavin containing dimethylaniline monoxygenase 3)
- ABCG2 (ATP binding cassette subfamily G member 2 (JR blood group))
- GPT (glutamic--pyruvic transaminase)
- KCNJ11 (potassium inwardly rectifying channel subfamily J member 11)
- CAPN10 (calpain 10)
- ZSCAN25 (zinc finger and SCAN domain containing 25)
- CTLA4 (cytotoxic T-lymphocyte associated protein 4)
- CYP2C8 (cytochrome P450 family 2 subfamily C member 8)
- CRTC2 (CREB regulated transcription coactivator 2)
- TLR4 (toll like receptor 4)
- CYP3A7 (cytochrome P450 family 3 subfamily A member 7)
- IL18 (interleukin 18)
- CYP2J2 (cytochrome P450 family 2 subfamily J member 2)
- ABCC2 (ATP binding cassette subfamily C member 2)
- CCL17 (C-C motif chemokine ligand 17)
- FOXP3 (forkhead box P3)
- CYP3A4 (cytochrome P450 family 3 subfamily A member 4)
- IL3 (interleukin 3)
- PPP3CA (protein phosphatase 3 catalytic subunit alpha)
- CYP2D6 (cytochrome P450 family 2 subfamily D member 6 (gene/pseudogene))
- AR (androgen receptor)
